microRNA set: WDFY2
Species: Homo sapiens
Database: miEAA, miRTarBase mature

microRNAs (25):
hsa-miR-10b-3p, hsa-miR-1224-3p, hsa-miR-124-5p, hsa-miR-1260a, hsa-miR-1260b, hsa-miR-150-5p, hsa-miR-186-3p, hsa-miR-19b-3p, hsa-miR-2355-3p, hsa-miR-24-3p, hsa-miR-30a-5p, hsa-miR-30b-5p, hsa-miR-30c-5p, hsa-miR-30d-5p, hsa-miR-30e-5p, hsa-miR-3909, hsa-miR-3942-3p, hsa-miR-4255, hsa-miR-4437, hsa-miR-5100, hsa-miR-532-3p, hsa-miR-545-3p, hsa-miR-6749-3p, hsa-miR-676-3p, hsa-miR-6852-3p
